proteasomal protein catabolic process
Caenorhabditis elegans, Gene Ontology annotations

The chemical reactions and pathways resulting in the breakdown of a protein or peptide by hydrolysis of its peptide bonds that is mediated by the proteasome.

Identifier: GO:0010498
Synonyms: proteasome-mediated protein catabolic process; proteasome-mediated protein catabolism
Parent terms: is a protein catabolic process
Child terms with annotated genes: proteasomal ubiquitin-independent protein catabolic process (3); ERAD pathway (49); proteasome-mediated ubiquitin-dependent protein catabolic process (145)
Aspect: biological process
Evidence codes: IBA biological aspect of ancestor; IEA electronic annotation; IMP mutant phenotype

Genes annotated directly (3):
- fkh-9 (Forkhead transcription factor fkh-9): acts upstream of or within, IMP PMID:30287474
- arid-1 (AT-rich interactive domain-containing protein arid-1): acts upstream of or within, IMP PMID:30287474
- ate-1 (ATE_N domain-containing protein;Arginyl-tRNA--protein transferase 1): involved in, IBA

Genes annotated directly: involved in, IEA (5):
- cdc-48.1 (Transitional endoplasmic reticulum ATPase homolog 1)
- cdc-48.2 (Transitional endoplasmic reticulum ATPase homolog 2)
- mans-3 (alpha-1,2-Mannosidase)
- pbs-4 (Proteasome subunit beta type-2)
- ufd-1 (Ubiquitin fusion degradation protein 1 homolog)

Further genes annotated to more specific terms (180):
F56F11.4 sam-4 ubc-7 mel-26 C16D2.1 Y57A10A.31 zyg-11 rnf-145 skr-7 F35B3.3 F47D12.7 gfi-3 C10G11.8 F10C2.5 skr-21 C14B1.3 ufd-2 rpn-8 ufd-3 ubr-1 wdr-23 cdc-26 mans-1 cnx-1 inso-1
Y53G8AR.8 Y54G2A.18 emb-30 such-1 fem-1 gid-2 rpn-11 T01E8.1 aip-1 rpt-2 kel-10 skr-19 fbxo-11.2 cul-1 hsp-4 sel-11 lin-23 rpt-1 skr-1 pbs-5 mans-4 fbxl-3 pas-4 pas-6 apc-2
fbxl-1 spsb-1 cul-6 npl-4.1 crt-1 pbs-6 Y71H2AM.3 F07A11.4 ecps-1 rpn-10 skr-18 skr-15 cul-3 bath-42 csa-1 rpn-7 pas-5 der-2 ubxn-3 ubc-14 ddb-1 sel-1 skr-6 T28B8.4 C04E6.5
gid-8 apc-10 apc-11 rle-1 pas-1 ubc-1 F37A4.5 Y48G1C.12 F59E12.6 siah-1 ZK688.5 skr-5 jamp-1 ubc-6 skr-3 cul-4 rpt-6 apc-1 emb-1 Y82E9BR.18 rpn-1 mans-2 F48E8.4 fzr-1 psme-4
C53A5.11 ZC506.1 ubc-16 kcmf-1 maea-1 bath-40 mat-3 skr-4 bath-44 M18.6 hsp-3 Y54E10A.11 F10G7.10 gid-7 spop-1 ubxn-4 elb-1 atx-3 pbs-1 fzy-1 pas-2 skr-17 emb-27 ubc-26 rpt-5
spsb-2 vhl-1 ubc-23 usp-14 marc-6 spe-26 T28B8.3 bath-41 rpt-4 pbs-3 rnf-5 pbs-7 rad-23 skr-20 kel-3 trip-4 ubr-4 hecd-1 cul-2 dre-1 cdt-2 kel-8 rnf-121 enpl-1 rbx-2
rpt-3 ivns-1 cup-2 nhl-1 npl-4.2 fsn-1 C53A5.9 ubxn-2 skr-16 pas-3 pbs-2 skr-14 png-1 mat-1 wwp-1 vms-1 Y71F9AL.10 B0303.4 ubql-1 kel-20 skr-2 rpn-2 kel-1 rpn-12 skr-10
cul-5 C47E12.3 par-2 Y105E8A.2 skpt-1
